abnormally laterally curved whole organism
Xenopus laevis, Xenbase phenotype annotations

Abnormal(ly) curved lateral of whole organism (Temporary definition).

Identifier: XPO:0115507

Genes whose perturbation gives this phenotype (4):
- nog4.L (noggin 4 L homeolog): morpholino injection PMID:26973133
- pitx3.L (paired like homeodomain 3 L homeolog): morpholino injection PMID:22826267
- nog4.S (noggin 4 S homeolog): morpholino injection PMID:26973133
- pitx3.S (paired like homeodomain 3 S homeolog): morpholino injection PMID:22826267
